# CRA_9076

Organism: Homo sapiens
Source: Probes & Drugs

Targets (6):
- PRSS1 (serine protease 1): biochemical pActivity 6.35
- F2 (coagulation factor II, thrombin): biochemical pActivity 6.6
- PLG (plasminogen): biochemical pActivity 6.07
- PLAU (plasminogen activator, urokinase): biochemical pActivity 7.11
- PLAT (plasminogen activator, tissue type): biochemical pActivity 6.34
- F10 (coagulation factor X): biochemical pActivity 7.14
